UBE4A (Homo sapiens): relations recorded in MSigDB transcription factor motif sets

UBE4A has its expression controlled by CREB1; ELK1; GABPA; GABPB2; HNF4A; NRF1.